Organism: Homo sapiens
Source: singleCellBase
Tissue: Embryos

Markers, PMID 31501518 (4):
- HEY2 (hes related family bHLH transcription factor with YRPW motif 2)
- GJA5 (gap junction protein alpha 5)
- GJA4 (gap junction protein alpha 4)
- CXCR4 (C-X-C motif chemokine receptor 4)

Markers, PMID 31501518 (3):
NRP2 NT5E APLNR

Markers, PMID 33340451 (1):
- THBS1 (thrombospondin 1)

Cell type: Endothelial cells, Embryos
Subtypes: Arterial endothelial cells; Megakaryocyte-biased endothelial cells
Papers: Tracing the first hematopoietic stem cell generation in human embryo by single-cell RNA sequencing | Decoding Human Megakaryocyte Development
